# positive regulation of amyloid precursor protein biosynthetic process (GO:0042986)

Organism: Mus musculus
Source: miEAA, GO Annotations indirect mature

microRNAs (12):
mmu-miR-1195, mmu-miR-149-5p, mmu-miR-17-3p, mmu-miR-24-3p, mmu-miR-3089-5p, mmu-miR-340-3p, mmu-miR-340-5p, mmu-miR-665-3p, mmu-miR-706, mmu-miR-7b-5p, mmu-miR-804, mmu-miR-9-5p
